Organism: Homo sapiens
Source: Rat Genome Database Pathway Ontology annotations
Evidence codes: TAS traceable author statement

Genes annotated directly (55):
- ATP2A1 (ATPase sarcoplasmic/endoplasmic reticulum Ca2+ transporting 1): TAS PMID:19789383
- ATP2A2 (ATPase sarcoplasmic/endoplasmic reticulum Ca2+ transporting 2): TAS PMID:19789383
- ATP2A3 (ATPase sarcoplasmic/endoplasmic reticulum Ca2+ transporting 3): TAS PMID:19789383
- ATP2B1 (ATPase plasma membrane Ca2+ transporting 1): TAS PMID:19789383
- ATP2B2 (ATPase plasma membrane Ca2+ transporting 2): TAS PMID:19789383
- ATP2B3 (ATPase plasma membrane Ca2+ transporting 3): TAS PMID:19789383
- ATP2B4 (ATPase plasma membrane Ca2+ transporting 4): TAS PMID:19789383
- ATP2C1 (ATPase secretory pathway Ca2+ transporting 1): TAS PMID:19789383
- ATP2C2 (ATPase secretory pathway Ca2+ transporting 2): TAS PMID:19789383
- CACNA1A (calcium voltage-gated channel subunit alpha1 A): TAS PMID:21746798
- CACNA1B (calcium voltage-gated channel subunit alpha1 B): TAS PMID:21746798
- CACNA1C (calcium voltage-gated channel subunit alpha1 C): TAS PMID:21746798
- CACNA1D (calcium voltage-gated channel subunit alpha1 D): TAS PMID:21746798
- CACNA1E (calcium voltage-gated channel subunit alpha1 E): TAS PMID:21746798
- CACNA1F (calcium voltage-gated channel subunit alpha1 F): TAS PMID:21746798
- CACNA1G (calcium voltage-gated channel subunit alpha1 G): TAS PMID:21746798
- CACNA1H (calcium voltage-gated channel subunit alpha1 H): TAS PMID:21746798
- CACNA1I (calcium voltage-gated channel subunit alpha1 I): TAS PMID:21746798
- CACNA1S (calcium voltage-gated channel subunit alpha1 S): TAS PMID:21746798
- CACNB1 (calcium voltage-gated channel auxiliary subunit beta 1): TAS PMID:21746798
- CACNB2 (calcium voltage-gated channel auxiliary subunit beta 2): TAS PMID:21746798
- CACNB3 (calcium voltage-gated channel auxiliary subunit beta 3): TAS PMID:21746798
- CACNB4 (calcium voltage-gated channel auxiliary subunit beta 4): TAS PMID:21746798
- CNGA1 (cyclic nucleotide gated channel subunit alpha 1): TAS PMID:12087135
- CNGA2 (cyclic nucleotide gated channel subunit alpha 2): TAS PMID:12087135
- CNGA3 (cyclic nucleotide gated channel subunit alpha 3): TAS PMID:12087135
- CNGA4 (cyclic nucleotide gated channel subunit alpha 4): TAS PMID:12087135
- CNGB1 (cyclic nucleotide gated channel subunit beta 1): TAS PMID:12087135
- CNGB3 (cyclic nucleotide gated channel subunit beta 3): TAS PMID:12087135
- ITPR1 (inositol 1,4,5-trisphosphate receptor type 1): TAS PMID:19133301
- ITPR2 (inositol 1,4,5-trisphosphate receptor type 2): TAS PMID:19133301
- ITPR3 (inositol 1,4,5-trisphosphate receptor type 3): TAS PMID:19133301
- MCOLN1 (mucolipin TRP cation channel 1): TAS PMID:20716668
- MCU (mitochondrial calcium uniporter): TAS PMID:22850819
- ORAI1 (ORAI calcium release-activated calcium modulator 1): TAS PMID:22914293
- ORAI2 (ORAI calcium release-activated calcium modulator 2): TAS PMID:22914293
- ORAI3 (ORAI calcium release-activated calcium modulator 3): TAS PMID:22914293
- RYR1 (ryanodine receptor 1): TAS PMID:20961976
- RYR2 (ryanodine receptor 2): TAS PMID:20961976
- RYR3 (ryanodine receptor 3): TAS PMID:20961976
- SLC24A1 (solute carrier family 24 member 1): TAS PMID:17716241
- SLC24A2 (solute carrier family 24 member 2): TAS PMID:17716241
- SLC24A3 (solute carrier family 24 member 3): TAS PMID:17716241
- SLC24A4 (solute carrier family 24 member 4): TAS PMID:17716241
- SLC24A5 (solute carrier family 24 member 5): TAS PMID:17716241
- SLC8A1 (solute carrier family 8 member A1): TAS PMID:17716241
- SLC8A2 (solute carrier family 8 member A2): TAS PMID:17716241
- SLC8A3 (solute carrier family 8 member A3): TAS PMID:17716241
- SLC8B1 (solute carrier family 8 member B1): TAS PMID:22850819
- STIM1 (stromal interaction molecule 1): TAS PMID:22914293
- STIM2 (stromal interaction molecule 2): TAS PMID:22914293
- TPCN1 (two pore segment channel 1): TAS PMID:20018950
- TPCN2 (two pore segment channel 2): TAS PMID:20018950
- TRPV5 (transient receptor potential cation channel subfamily V member 5): TAS PMID:20716668
- TRPV6 (transient receptor potential cation channel subfamily V member 6): TAS PMID:20716668

Pathway: calcium transport pathway
Calcium is pumped into organelles or out of the cell by pumps and exchangers to maintain the low calcium concentration necessary for cell viability. Many type of channels, some calcium-selective, others of lower selectivity or calcium-permeant, allow for the flow of calcium from external sources or internal stores into the cell to initiate many signaling events. The movement of calcium ions, which controls and maintains the calcium gradient, and calcium signaling, which the gradient promotes, are inextricably connected in the fabric of calcium homeostasis.
Identifier: PW:0001139
Parent terms: is a metal ion transport pathway; part of calcium homeostasis pathway
